GO term: reactive oxygen species metabolic process
Species: Bos taurus
Database: Gene Ontology annotations
Description: The chemical reactions and pathways involving a reactive oxygen species, any molecules or ions formed by the incomplete one-electron reduction of oxygen. They contribute to the microbicidal activity of phagocytes, regulation of signal transduction and gene expression, and the oxidative damage to biopolymers.
Identifier: GO:0072593
Synonyms: reactive oxygen species metabolism; ROS metabolic process
Parent terms: is a metabolic process
Child terms with annotated genes: superoxide metabolic process (29); hydrogen peroxide metabolic process (17); reactive oxygen species biosynthetic process (6)
Aspect: biological process
Evidence codes: IEA electronic annotation; ISS sequence or structural similarity

Genes annotated directly (2):
- UCP2 (uncoupling protein 2): involved in, ISS; IEA
- NDUFS4 (NADH:ubiquinone oxidoreductase subunit S4): involved in, ISS; IEA

Genes annotated directly: involved in, IEA (7):
CYB5R4 DRD5 NCF1 NNT PMAIP1 PREX1 SH3PXD2A

Genes annotated directly: involved in, ISS (5):
- IFI6 (interferon alpha inducible protein 6)
- NDUFS3 (NADH:ubiquinone oxidoreductase core subunit S3)
- PLA2R1 (phospholipase A2 receptor 1)
- SESN2 (sestrin 2)
- SOD1 (superoxide dismutase 1)

Further genes annotated to more specific terms (38):
ACOX1 APOA4 CAT CCS CYBA CYBB CYGB DUOX1 DUOX2 DUOXA1 F1MNQ4 GPX1 GPX3 INAVA LPO MB MPO MT3 NCF2 NOX3 NOX4 NOX5 NOXA1 NOXO1 NQO1
PARK7 PRDX1 PRDX2 PRDX3 PRDX4 PRDX5 PXDN RAC1 SH3PXD2B SLC1A1 SOD2 SOD3 TP53I3
